heme transmembrane transport
Gallus gallus, Gene Ontology annotations

The process in which heme, any compound of iron complexed in a porphyrin (tetrapyrrole) ring, is transported from one side of a membrane to the other by means of some agent such as a transporter or pore.

Identifier: GO:0035351
Synonyms: heme membrane transport
Parent terms: is a heme transport; is a iron ion transmembrane transport
Aspect: biological process
Evidence codes: IEA electronic annotation

Genes annotated directly (2):
- ABCB6 (ATP binding cassette subfamily B member 6): involved in, IEA
- ABCC5 (ATP binding cassette subfamily C member 5): involved in, IEA
